N-Acetyl-5-hydroxytryptamine
Homo sapiens, DSigDB

Evidence: PubChem bioassay activity

Targets (6):
- GLS (glutaminase): Potency 1.0 uM
- CYP1A2 (cytochrome P450 family 1 subfamily A member 2)
- TDP1 (tyrosyl-DNA phosphodiesterase 1): Potency 18.3564 uM
- MRGPRX1 (MAS related GPR family member X1)
- EHMT2 (euchromatic histone lysine methyltransferase 2): Potency 11.2202 uM
- HPGD (15-hydroxyprostaglandin dehydrogenase): Potency 11.2202 uM
